# neuromuscular synaptic transmission

Organism: Canis lupus familiaris
Source: Gene Ontology annotations
Aspect: biological process
Evidence codes: IBA biological aspect of ancestor; IEA electronic annotation

The process of synaptic transmission from a neuron to a muscle, across a synapse.

Genes annotated directly: involved in, IBA (7):
CHRNA5, CHRNA3, CHRNA6, CHRNA4, CHRNA1, CHRNB3, CHRNA2

Genes annotated directly: involved in, IBA; IEA (4):
- SLC5A7 (solute carrier family 5 member 7)
- CHAT (choline O-acetyltransferase)
- FCHSD1 (FCH and double SH3 domains 1)
- FCHSD2 (FCH and double SH3 domains 2)

Genes annotated directly: involved in, IEA (5):
ERC2 ERC1 RIMBP2 VPS54 CHRNB1

Further genes annotated to more specific terms (1):
CHRNB4

Identifier: GO:0007274
Parent terms: is a chemical synaptic transmission
Child terms with annotated genes: synaptic transmission involved in micturition (1)
